# Carcinoma, Signet Ring Cell

Organism: Homo sapiens
Source: Enrichr library DisGeNET
Set type: genes associated with a disease
Resource: https://www.disgenet.org

Genes (29):
- APC (APC regulator of Wnt signaling pathway)
- BCL2 (BCL2 apoptosis regulator)
- BRAF (B-Raf proto-oncogene, serine/threonine kinase)
- CASP10 (caspase 10)
- CDH1 (cadherin 1)
- CDKN2A (cyclin dependent kinase inhibitor 2A)
- CLDN18 (claudin 18)
- CTSE (cathepsin E)
- EML4 (EMAP like 4)
- ESR1 (estrogen receptor 1)
- FOXP3 (forkhead box P3)
- GATA3 (GATA binding protein 3)
- KRAS (KRas proto-oncogene, GTPase)
- MAPK14 (mitogen-activated protein kinase 14)
- MECP2 (methyl-CpG binding protein 2)
- MGMT (O-6-methylguanine-DNA methyltransferase)
- MUC1 (mucin 1, cell surface associated)
- MUC2 (mucin 2, oligomeric mucus/gel-forming)
- MUC3A (mucin 3A, cell surface associated)
- MUC5AC (mucin 5AC, oligomeric mucus/gel-forming)
- MUC6 (mucin 6, oligomeric mucus/gel-forming (gene/pseudogene))
- NOXO1 (NADPH oxidase organizer 1)
- PTEN (phosphatase and tensin homolog)
- REG1A (regenerating family member 1 alpha)
- REG4 (regenerating family member 4)
- SMAD4 (SMAD family member 4)
- TMEM207 (transmembrane protein 207)
- WNT8B (Wnt family member 8B)
- WWOX (WW domain containing oxidoreductase)
